Organism: Bos taurus
Source: Gene Ontology annotations
Aspect: molecular function
Evidence codes: IBA biological aspect of ancestor; IEA electronic annotation; ISS sequence or structural similarity

Genes annotated directly (2):
- ANGEL2 (angel homolog 2): enables, IEA; ISS; IBA
- ANGEL1 (angel homolog 1): enables, IBA; IEA

GO term: RNA 2',3'-cyclic phosphatase activity
Catalysis of the reaction: a 3'-end 2',3'-cyclophospho-ribonucleotide-RNA + 2 H2O = a 3'-end ribonucleotide-RNA + phosphate + H+.
Identifier: GO:0160272
Parent terms: is a phosphatase activity; is a catalytic activity, acting on RNA
